GO term: iron import into the mitochondrion
Species: Danio rerio
Database: Gene Ontology annotations
Description: The process in which iron is transported from the cytosol into the mitochondrial matrix.
Identifier: GO:0048250
Synonyms: mitochondrial iron cation transmembrane transport; mitochondrial iron transport
Parent terms: is a iron ion transmembrane transport
Aspect: biological process
Evidence codes: IBA biological aspect of ancestor

Genes annotated directly (1):
- slc25a28 (solute carrier family 25 member 28): involved in, IBA
